Organism: Drosophila melanogaster
Source: Alliance of Genome Resources curated wild-type expression

Genes expressed here (6):
- abd-A (abdominal A): (embryonic stage 16, immunohistochemistry) PMID:12435360; (embryonic stage, immunohistochemistry) PMID:12223408
- CCAP-R (Crustacean cardioactive peptide receptor): (embryonic stage 16, RNA in situ) PMID:23010511; (embryonic stage 17, RNA in situ) PMID:23010511
- Dh31 (Diuretic hormone 31): (embryonic stage 17, RNA in situ) PMID:23010511; (embryonic stage 16, RNA in situ) PMID:23010511
- Dh44 (Diuretic hormone 44): (embryonic stage 17, RNA in situ) PMID:23010511; (embryonic stage 16, RNA in situ) PMID:23010511
- mir-iab-4 (mir-iab-4 stem loop): (embryonic stage 11, RNA in situ) PMID:18172160
- Ubx (Ultrabithorax): (embryonic stage 17, immunohistochemistry) PMID:12070087; (embryonic stage, immunohistochemistry) PMID:12223408

Structure: embryonic abdominal segment 5
Any abdominal segment 5 of the embryo.
Identifier: FBbt:00000177
Parent terms: is a abdominal segment 5; is a embryonic anterior abdominal segment
Child terms with annotated genes: embryonic abdominal 5 neuromere (1)
